Regulator: Zfp292 (zinc finger protein 292)
Species: Mus musculus
Database: RegNetwork

Targets (14):
- Cdx2 (caudal type homeobox 2)
- Ewsr1 (Ewing sarcoma breakpoint region 1)
- Gata5 (GATA binding protein 5)
- Hoxa11 (homeobox A11)
- Hoxa2 (homeobox A2)
- Hoxd10 (homeobox D10)
- Hoxd12 (homeobox D12)
- Hoxd9 (homeobox D9)
- Myb (Myb proto-oncogene, transcription factor)
- Nfe2 (nuclear factor, erythroid derived 2)
- Olig1 (oligodendrocyte transcription factor 1)
- Tcf3 (transcription factor 3)
- Trp53 (transformation related protein 53)
- Zfp275 (zinc finger protein 275)
